# cohesin complex

Organism: Bos taurus
Source: Gene Ontology annotations
Aspect: cellular component
Evidence codes: IEA electronic annotation

A protein complex that is required for sister chromatid cohesion in eukaryotes. The cohesin complex forms a molecular ring complex, and is composed of structural maintenance of chromosomes (SMC) and kleisin proteins. For example, in yeast, the complex is composed of the SMC proteins Smc1p and Smc3p, and the kleisin protein Scc1p. In vertebrates, the complex is composed of the SMC1 (SMC1A or SMC1B) and SMC3 heterodimer attached via their hinge domains to a kleisin (RAD21, REC8 or RAD21L) which links them, and one STAG protein (STAG1, STAG2 or STAG3).

Genes annotated directly: part of, IEA (8):
RAD21, RAD21L1, REC8, SMC1A, SMC1B, STAG1, STAG2, STAG3

Further genes annotated to more specific terms (3):
- SGO2 (shugoshin 2)
- SMC3 (structural maintenance of chromosomes 3)
- SGO1 (shugoshin 1)

Identifier: GO:0008278
Synonyms: SMC/kleisin ring complex
Parent terms: is a protein-containing complex; part of chromosome
Child terms with annotated genes: mitotic cohesin complex (5); meiotic cohesin complex (5)
